# abnormal neural tube mantle layer morphology

Organism: Mus musculus
Source: Mouse Genome Informatics, Mammalian Phenotype annotations of single-gene genotypes

any structural anomaly of the layer of glia and differentiating neurons that will form the gray matter of the spinal cord; this lies between the ventricular and marginal layers and includes the basal and alar plates

Genes whose perturbation gives this phenotype (1):
- Foxg1 (forkhead box G1): Foxg1<tm1M>/Foxg1<tm1M> PMID:12151532

Identifier: MP:0009690
Synonyms: abnormal neural tube intermediate zone morphology; abnormal neural tube mantle zone morphology
Parent terms: is a abnormal neural tube morphology
